FCHO1 (Homo sapiens): relations recorded in curated interaction databases

FCHO1 interacts with ACVR1 (BIND/HPRD) [PMID 15761153]; AGFG1 (BioGRID) [PMID 27237791]; AP1B1 (IntAct/BioGRID) [PMID 28514442]; AP2A1 (IntAct/BioGRID) [PMID 28514442]; AP2A2 (IntAct/BioGRID) [PMID 28514442]; APEX1 (BioGRID) [PMID 28986522]; APP (BioGRID) [PMID 21832049]; BTRC (BioGRID) [PMID 33961781]; BYSL (IntAct/BioGRID) [PMID 32296183]; C1QTNF2 (BioGRID) [PMID 33961781]; CCDC13 (IntAct/BioGRID) [PMID 32296183]; CFTR (IntAct) [PMID 35156780]; CSNK2A1 (IntAct/BioGRID) [PMID 32296183]; CUL5 (IntAct/BioGRID) [PMID 21145461]; CWF19L2 (IntAct/BioGRID) [PMID 32296183]; DAB2 (BioGRID) [PMID 27237791]; DDX39A (BioGRID) [PMID 32393512]; DDX6 (IntAct/BioGRID) [PMID 32296183]; DNAJC5 (IntAct/BioGRID) [PMID 29997244]; ELOA (IntAct/BioGRID) [PMID 32296183]; EPS15 (IntAct/BioGRID) [PMID 26822536, 27237791, 28514442, 33961781]; EPS15L1 (IntAct/BioGRID) [PMID 27237791, 28514442]; ERCC6L (BioGRID) [PMID 33961781]; EXOSC5 (IntAct/BioGRID) [PMID 25416956, 31515488, 32296183]; FBXL7 (IntAct/BioGRID) [PMID 32296183].
FCHO1 interacts with FCHO2 (IntAct/BioGRID) [PMID 28514442, 33961781]; FNBP1 (BioGRID) [PMID 26344197]; GRB7 (IntAct/BioGRID) [PMID 32296183]; GUCD1 (IntAct/BioGRID) [PMID 32296183]; ITSN1 (BioGRID) [PMID 27237791]; KAT5 (IntAct/BioGRID) [PMID 32296183]; KPRP (IntAct/BioGRID) [PMID 32296183]; KRTAP10-1 (BioGRID) [PMID 32296183]; KRTAP10-5 (IntAct/BioGRID) [PMID 32296183]; KRTAP13-2 (IntAct/BioGRID) [PMID 32296183]; KRTAP13-4 (IntAct/BioGRID) [PMID 32296183]; KRTAP15-1 (IntAct/BioGRID) [PMID 32296183]; KRTAP4-12 (IntAct/BioGRID) [PMID 32296183]; KRTAP6-1 (IntAct/BioGRID) [PMID 32296183]; KRTAP6-3 (BioGRID) [PMID 32296183]; LGALS14 (IntAct/BioGRID) [PMID 25416956, 31515488, 32296183]; MAB21L3 (IntAct/BioGRID) [PMID 32296183]; MAPRE1 (BioGRID) [PMID 33961781]; MAPRE3 (BioGRID) [PMID 33961781]; NCK1 (BioGRID) [PMID 26871637]; P3H1 (BioGRID) [PMID 33961781]; PCGF1 (IntAct/BioGRID) [PMID 28514442, 32296183, 33961781]; PHETA1 (IntAct/BioGRID) [PMID 32296183]; PHLDA2 (IntAct/BioGRID) [PMID 32296183]; PICALM (BioGRID) [PMID 27237791].
FCHO1 interacts with PIWIL4 (BioGRID) [PMID 33961781]; PLAC8 (BioGRID) [PMID 32296183]; PLSCR4 (IntAct/BioGRID) [PMID 32296183]; POTEF (BioGRID) [PMID 33961781]; PRPF3 (IntAct/BioGRID) [PMID 32296183]; PRPH (IntAct/BioGRID) [PMID 32296183]; PTK6 (IntAct/BioGRID) [PMID 25416956, 31515488]; SH2D4A (IntAct/BioGRID) [PMID 32296183]; SMURF1 (BIND/HPRD) [PMID 15761153]; SRPK2 (BioGRID) [PMID 26167880]; SRR (IntAct/BioGRID) [PMID 28514442]; SYTL4 (IntAct/BioGRID) [PMID 32296183]; TCEA2 (IntAct/BioGRID) [PMID 32296183]; TCEANC (IntAct/BioGRID) [PMID 32296183]; TFAP2A (BioGRID) [PMID 27237791]; TGFB1 (IntAct/BioGRID) [PMID 32296183]; TRIM42 (IntAct/BioGRID) [PMID 32296183]; TSPAN4 (IntAct/BioGRID) [PMID 32296183]; USP48 (BioGRID) [PMID 33961781]; YAF2 (BioGRID) [PMID 33961781]; ZBTB16 (IntAct/BioGRID/HPRD) [PMID 16169070]; ZBTB24 (IntAct/BioGRID) [PMID 32296183]; ZNF688 (BioGRID) [PMID 26871637]; ZNF785 (BioGRID) [PMID 26871637].